GO term: blood coagulation
Species: Rattus norvegicus
Database: Gene Ontology annotations
Description: The sequential process in which the multiple coagulation factors of the blood interact, ultimately resulting in the formation of an insoluble fibrin clot; it may be divided into three stages: stage 1, the formation of intrinsic and extrinsic prothrombin converting principle; stage 2, the formation of thrombin; stage 3, the formation of stable fibrin polymers.
Identifier: GO:0007596
Synonyms: blood clotting
Parent terms: is a hemostasis; is a coagulation; part of wound healing
Child terms with annotated genes: platelet activation (63); blood coagulation, fibrin clot formation (21)
Aspect: biological process
Evidence codes: IBA biological aspect of ancestor; IEA electronic annotation; ISO sequence orthology; ISS sequence or structural similarity

Genes annotated directly (11):
- Gp1ba (glycoprotein Ib platelet subunit alpha): acts upstream of or within, ISO | involved in, IEA; ISO
- Vkorc1 (vitamin K epoxide reductase complex, subunit 1): involved in, ISS; IBA; ISO
- F7 (coagulation factor VII): acts upstream of or within, ISO | involved in, IEA; IBA; ISO
- Fga (fibrinogen alpha chain): acts upstream of or within, ISO | involved in, IEA
- F9 (coagulation factor IX): acts upstream of or within, ISO | involved in, IEA; IBA; ISO
- Vwf (von Willebrand factor): acts upstream of or within, ISO | involved in, ISO
- Hnf4a (hepatocyte nuclear factor 4, alpha): acts upstream of positive effect, ISO
- Hgfac (HGF activator): involved in, IBA
- Mpig6b (megakaryocyte and platelet inhibitory receptor G6b): acts upstream of or within, ISO | involved in, ISS; IBA
- Proz (protein Z, vitamin K-dependent plasma glycoprotein): acts upstream of or within, ISO | involved in, IEA; IBA
- F12 (coagulation factor XII): acts upstream of or within, ISO | involved in, IBA

Genes annotated directly: involved in, IEA; ISO (4):
Ano6, F11, F13b, F3

Genes annotated directly: acts upstream of or within, ISO (21):
- Rab27a (RAB27A, member RAS oncogene family)
- Ap3b1 (adaptor related protein complex 3 subunit beta 1)
- Serpine2 (serpin family E member 2)
- F13a1 (coagulation factor XIII A1 chain)
- Slc4a1 (solute carrier family 4 member 1 (Diego blood group))
- Papss2 (3'-phosphoadenosine 5'-phosphosulfate synthase 2)
- Hps4 (HPS4, biogenesis of lysosomal organelles complex 3 subunit 2)
- Comp (cartilage oligomeric matrix protein)
- Shh (sonic hedgehog signaling molecule)
- F5 (coagulation factor V)
- Hps6 (HPS6, biogenesis of lysosomal organelles complex 2 subunit 3)
- Dtnbp1 (dystrobrevin binding protein 1)
- AABR07028902.1
- Bloc1s3 (biogenesis of lysosomal organelles complex-1, subunit 3)
- Tspan32 (tetraspanin 32)
- Nbeal2 (neurobeachin-like 2)
- Hps5 (HPS5, biogenesis of lysosomal organelles complex 2 subunit 2)
- Hps1 (HPS1, biogenesis of lysosomal organelles complex 3 subunit 1)
- Lyst (lysosomal trafficking regulator)
- Gas6 (growth arrest specific 6)
- Lnpk (lunapark, ER junction formation factor)

Genes annotated directly: involved in, IEA (30):
Fgg Angptl6 F2rl1 Fgl1 Angptl7 Proc Il10rb Cfhr1 Cfhr2l1 F2rl2 Serpind1 Angptl2 Angpt1 Mmrn1 Fgb Cfh Angptl4 F2 Angpt4 Angptl1 F10 Cfhr2 Serpina10 F2r F2rl3
Angpt2 Cfhr4 Fgl2 Thbd P2ry12

Genes annotated directly: involved in, ISO (5):
Gp1bb, Gp5, Gp9, Plg, Ptprj

Further genes annotated to more specific terms (56):
- Adra2a (adrenoceptor alpha 2A)
- Adra2b (adrenoceptor alpha 2B)
- Adra2c (adrenoceptor alpha 2C)
- Apoh (apolipoprotein H)
- Axl (Axl receptor tyrosine kinase)
- Bloc1s4 (biogenesis of lysosomal organelles complex 1 subunit 4)
- C1galt1c1 (C1GALT1-specific chaperone 1)
- Cd40lg (CD40 ligand)
- Ctsg (cathepsin G)
- Entpd1 (ectonucleoside triphosphate diphosphohydrolase 1)
- Entpd2 (ectonucleoside triphosphate diphosphohydrolase 2)
- F8 (coagulation factor VIII)
- Fbln1 (fibulin 1)
- Fermt3 (FERM domain containing kindlin 3)
- Fn1 (fibronectin 1)
- Fzd6 (frizzled class receptor 6)
- Gata1 (GATA binding protein 1)
- Gla (galactosidase, alpha)
- Gna13 (G protein subunit alpha 13)
- Gnas (GNAS complex locus)
- Gp6 (glycoprotein 6)
- Hrg (histidine-rich glycoprotein)
- Hrgl1 (histidine-rich glycoprotein like 1)
- Itgb3 (integrin subunit beta 3)
- Itpr3 (inositol 1,4,5-trisphosphate receptor, type 3)
- Klkb1 (kallikrein B1)
- Mertk (MER proto-oncogene, tyrosine kinase)
- P2rx1 (purinergic receptor P2X 1)
- P2ry1 (purinergic receptor P2Y1)
- Pdgfra (platelet derived growth factor receptor alpha)
- Pdia2 (protein disulfide isomerase family A, member 2)
- Pdia3 (protein disulfide isomerase family A, member 3)
- Pdia4 (protein disulfide isomerase family A, member 4)
- Pdia6 (protein disulfide isomerase family A, member 6)
- Pear1 (platelet endothelial aggregation receptor 1)
- Pf4 (platelet factor 4)
- Pik3cb (phosphatidylinositol-4,5-bisphosphate 3-kinase, catalytic subunit beta)
- Pip5k1c (phosphatidylinositol-4-phosphate 5-kinase type 1 gamma)
- Plek (pleckstrin)
- Ppia (peptidylprolyl isomerase A)
- Ppial4d (peptidylprolyl isomerase A (cyclophilin A)-like 4D)
- Ptpn6 (protein tyrosine phosphatase, non-receptor type 6)
- Rap2b (RAP2B, member of RAS oncogene family)
- Rasa3 (RAS p21 protein activator 3)
- Slc6a4 (solute carrier family 6 member 4)
- Slc7a11 (solute carrier family 7 member 11)
- Srf (serum response factor)
- Stxbp1 (syntaxin binding protein 1)
- Stxbp3 (syntaxin binding protein 3)
- Thbs1 (thrombospondin 1)
- Treml1 (triggering receptor expressed on myeloid cells-like 1)
- Tspan9 (tetraspanin 9)
- Tubb1 (tubulin, beta 1 class VI)
- Tyro3 (TYRO3 protein tyrosine kinase)
- Ubash3b (ubiquitin associated and SH3 domain containing, B)
- Wnt3a (Wnt family member 3A)
